# adenocarcinoma

Organism: Xenopus tropicalis
Source: Alliance of Genome Resources disease annotations
Further genes annotated only to more specific terms: 976
Evidence codes: IEA electronic annotation

A carcinoma that has material basis in abnormally proliferating cells, derives from epithelial cells, which originate in glandular tissue.

Associated genes (27):
- lta4h (leukotriene A4 hydrolase): marker via orthology, IEA based on Lta4h (Rno)
- tnni1.2 (troponin I type 1 (skeletal, slow), gene 2): implicated via orthology, IEA based on wupA (Dme)
- ptgs2 (prostaglandin-endoperoxide synthase 2): implicated via orthology, IEA based on Ptgs2 (Rno)
- llgl2 (LLGL2, scribble cell polarity complex component): implicated via orthology, IEA based on l(2)gl (Dme)
- mgmt (O-6-methylguanine-DNA methyltransferase): implicated via orthology, IEA based on MGMT (Hsa)
- notch3 (notch 3): implicated via orthology, IEA based on N (Dme)
- hsp90aa1 (heat shock protein 90kDa alpha family class A member 1): implicated via orthology, IEA based on Hsp90aa1 (Rno)
- sphk1 (sphingosine kinase 1): marker via orthology, IEA based on Sphk1 (Rno)
- strap (serine/threonine kinase receptor associated protein): implicated via orthology, IEA based on STRAP (Hsa)
- tnni2 (troponin I2, fast skeletal type): implicated via orthology, IEA based on wupA (Dme)
- alb (albumin): marker via orthology, IEA based on ALB (Hsa)
- hmox1 (heme oxygenase 1): implicated via orthology, IEA based on HMOX1 (Hsa)
- hras (HRas proto-oncogene, GTPase): implicated via orthology, IEA based on Ras85D (Dme)
- ctns (cystinosin, lysosomal cystine transporter): implicated via orthology, IEA based on ERS1 (Sce)
- notch2 (notch 2): implicated via orthology, IEA based on N (Dme)
- men1 (menin 1): implicated via orthology, IEA based on MEN1 (Hsa)
- nras (neuroblastoma RAS viral (v-ras) oncogene homolog): implicated via orthology, IEA based on Ras85D (Dme)
- nap1l1 (nucleosome assembly protein 1 like 1): marker via orthology, IEA based on NAP1L1 (Hsa)
- tnni1 (troponin I1, slow skeletal type): implicated via orthology, IEA based on wupA (Dme)
- notch1 (notch 1 receptor): implicated via orthology, IEA based on N (Dme)
- apc (adenomatous polyposis coli): implicated via orthology, IEA based on APC (Hsa)
- krasl (KRAS proto-oncogene, GTPase like): implicated via orthology, IEA based on Ras85D (Dme)
- gstm1 (glutathione S-transferase mu 1): marker via orthology, IEA based on GSTM1 (Hsa)
- XB22062350 (provisional ortholog of N-acetyltransferase 2): implicated via orthology, IEA based on NAT1 (Hsa)
- llgl1 (LLGL1, scribble cell polarity complex component): implicated via orthology, IEA based on l(2)gl (Dme)
- tnni3 (troponin I3, cardiac type): implicated via orthology, IEA based on wupA (Dme)
- kras (KRAS proto-oncogene, GTPase): implicated via orthology, IEA based on Ras85D (Dme)

Identifier: DOID:299
Synonyms: adenocarcinomas; basal cell adenocarcinoma; basal cell adenocarcinomas; oxyphilic adenocarcinoma; oxyphilic adenocarcinomas
Parent terms: is a carcinoma
Child terms with annotated genes: colorectal adenocarcinoma (108); large intestine adenocarcinoma (57); breast lobular carcinoma (10); thyroid gland adenocarcinoma (36); pancreatic endocrine carcinoma (8); prostate adenocarcinoma (35); endometrial adenocarcinoma (21); acinar cell carcinoma (3); mucinous adenocarcinoma (17); cystadenocarcinoma (8); papillary adenocarcinoma (33); cutaneous Paget's disease (1); breast adenocarcinoma (12); signet ring cell adenocarcinoma (3); gallbladder adenocarcinoma (4); choriocarcinoma (10); cervical adenocarcinoma (4); ovary adenocarcinoma (3); gastric adenocarcinoma (49); lung adenocarcinoma (167); adrenocortical carcinoma (1); pancreatic adenocarcinoma (58); renal cell carcinoma (249); clear cell adenocarcinoma (2); adenosquamous carcinoma (4); bile duct adenocarcinoma (132); small intestine adenocarcinoma (2); esophagus adenocarcinoma (41); tubular adenocarcinoma (3); nasal cavity adenocarcinoma (1); adenocarcinoma in situ (1); hepatocellular carcinoma (463); Ductal Carcinoma (203)
